abnormal neural fold elevation formation
Mus musculus, Mouse Genome Informatics, Mammalian Phenotype annotations of single-gene genotypes

any anomaly in the process by which the lateral borders of the neural plate begin to migrate upwards to form the neural folds, caused by the proliferation of the underlying mesoderm

Identifier: MP:0004838
Parent terms: is a abnormal neural fold formation

Genes whose perturbation gives this phenotype (10):
- Bcl10 (B cell leukemia/lymphoma 10): Bcl10<tm1Mak>/Bcl10<tm1Mak> PMID:11163238
- Csnk2a1 (casein kinase 2, alpha 1 polypeptide): Csnk2a1<tm1Dcs>/Csnk2a1<tm1Dcs> PMID:17954558
- Grhl2 (grainyhead like transcription factor 2): Grhl2<tm1.1Jane>/Grhl2<tm1.1Jane> PMID:20654612; Grhl2<Gt(E115B04)Wrst>/Grhl2<Gt(E115B04)Wrst> PMID:20978075; Grhl2<Gt(RRU622)Byg>/Grhl2<Gt(RRU622)Byg> PMID:20978075
- Hectd1 (HECT domain E3 ubiquitin protein ligase 1): Hectd1<opm>/Hectd1<opm> PMID:17442300; Hectd1<Gt(XC266)Byg>/Hectd1<Gt(XC266)Byg> PMID:17442300
- Lmo4 (LIM domain only 4): Lmo4<tm1.1Gng>/Lmo4<tm1.1Gng> PMID:15691703
- Mixl1 (Mix paired-like homeobox): Mixl1<tm1Robb>/Mixl1<tm1Robb> PMID:12117810; Mixl1<tm1.1Robb>/Mixl1<tm1.1Robb> PMID:12117810
- Pax3 (paired box 3): Pax3<Sp-2H>/Pax3<Sp-2H> PMID:9344762
- Por (cytochrome p450 oxidoreductase): Por<tm1Cbk>/Por<tm1Cbk> PMID:11742006
- Smarcc1 (SWI/SNF related BAF chromatin remodeling complex subunit C1): Smarcc1<tm1Rhs>/Smarcc1<+> PMID:11604513
- Tfap2a (transcription factor AP-2, alpha): Tfap2a<tm1Jae>/Tfap2a<tm1Jae> PMID:8622765
